Organism: Homo sapiens
Source: GenCC gene-disease validity submissions

Genes (1):
- PRKG1 (protein kinase cGMP-dependent 1): moderate (autosomal dominant, Ambry Genetics); strong (autosomal dominant, Labcorp Genetics (formerly Invitae)) PMID:21910461 PMID:23910461; strong (autosomal dominant, PanelApp Australia) PMID:23910461 PMID:30071989

Disease: aortic aneurysm, familial thoracic 8
Identifier: MONDO:0014187
